# mitotic spindle

Organism: Drosophila melanogaster
Source: Gene Ontology annotations
Aspect: cellular component
Evidence codes: IBA biological aspect of ancestor; IDA direct assay; IEA electronic annotation

A spindle that forms as part of mitosis. Mitotic and meiotic spindles contain distinctive complements of proteins associated with microtubules.

Genes annotated directly (25):
- Wdr62 (WD repeat domain 62): is active in, IBA | located in, IDA PMID:26804909
- mei-38 (meiotic 38): colocalizes with, IDA PMID:22140519
- mad2 (mad2): located in, IDA PMID:18562695; IDA PMID:19273613
- Mad1 (Mitotic arrest-deficient 1): colocalizes with, IDA PMID:18562695
- Ran (Ran): colocalizes with, IDA PMID:22100918
- shi (shibire): located in, IDA PMID:25661871
- Aladin (aladin): located in, IDA PMID:26246606
- Mink (Mitotic spindle and nuclear protein): is active in, IBA | located in, IDA PMID:23893837
- Patronin (patronin): located in, IDA PMID:31284878
- Cdc14 (Cell division cycle 14): is active in, IBA
- mars (mars): located in, IDA PMID:19486529
- sgg (shaggy): located in, IDA PMID:16570248; IDA PMID:19029800
- CycB (Cyclin B): colocalizes with, IDA PMID:15458643
- CG30378 (uncharacterized protein): located in, IEA
- Clc (Clathrin light chain): located in, IDA PMID:25661871
- DCX-EMAP (Doublecortin-domain-containing echinoderm-microtubule-associated protein): colocalizes with, IBA
- Grip91 (Gamma-tubulin ring protein 91): colocalizes with, IDA PMID:10037793
- Klp61F (Kinesin-like protein at 61F): is active in, IBA | located in, IDA PMID:10469596; IDA PMID:19800237; IDA PMID:8589456; IDA PMID:9885249
- Cam (Calmodulin): located in, IDA PMID:26620907; IEA
- Mgtor (Megator): colocalizes with, IDA PMID:18562695 | located in, IDA PMID:15356261
- CG42399 (uncharacterized protein): is active in, IBA
- Grip84 (Gamma-tubulin ring protein 84): colocalizes with, IDA PMID:10037793
- chb (chromosome bows): is active in, IBA
- Klp67A (Kinesin-like protein at 67A): located in, IDA PMID:20144994
- Tbcb (Tubulin-binding cofactor B): located in, IDA PMID:22855530

Further genes annotated to more specific terms (16):
Moe, Slik, ncd, feo, dgt6, polo, Det, sip2, RacGAP84C, tum, sofe, mora, nesd, Klp10A, Incenp, pav

Identifier: GO:0072686
Parent terms: is a spindle
Child terms with annotated genes: mitotic spindle astral microtubule (2); centralspindlin complex (4); mitotic spindle pole (3); mitotic spindle midzone (10); mitotic spindle microtubule (5)
